Organism: Homo sapiens
Source: Harmonizome dataset HMDB Metabolites of Enzymes
Set type: metabolite
Association: protein-metabolite associations by manual literature curation
Measurement: association by literature curation

Genes (34):
LIPA, CETP, LPL, MOGAT3, APOC3, PNLIP, APOA5, PNLIPRP2, CPT2, CES1, LIPC, MGLL, MOGAT1, MTTP, PNPLA3, CPT1A, DGAT2, PNPLA4, DGAT1, PLB1, PNLIPRP1, APOA4, CPT1B, LIPE, MOGAT2,
P4HB, APOB, CD36, CEL, APOA1, APOE, SLC27A1, LIPG, LIPF

Set: TG(20:3n6/20:3(5Z,8Z,11Z)/o-18:0)
Link: http://www.hmdb.ca/metabolites/HMDB53808
